Organism: Rattus norvegicus
Source: Reactome, Enrichment Map gene sets
Note: members projected from human orthologs

Genes (54):
Mlst8, Atp6v0d2, Lamtor4, Rraga, Slc38a9, Atp6v0d1, Nprl3, Atp6v1c2, Lamtor5, Flcn, Sesn2, Atp6v1e2, Sh3bp4, Atp6v0e2, Lamtor1, Wdr59, Tcirg1, Sesn1, Atp6v0b, Fnip2, Rheb, Atp6v1h, Mtor, Sec13, Castor1,
Atp6v1d, Szt2, Atp6v0e1, Nprl2, Atp6v0c, Atp6v1b1, Sesn3, Itfg2, Atp6v1g1, Atp6v1c1, Wdr24, Rragb, Rragd, ENSRNOG00000066475, Kics2, Atp6v1g3, Atp6v1a, Depdc5, Samtor, Atp6v1b2, Castor2, Atp6v1f, Lamtor3, Atp6v1e1, Rragc,
Rptor, Atp6v1g2, Mios, Fnip1

Pathway: Cellular response to starvation
Identifier: 10187057
